Organism: Homo sapiens
Source: Enrichr library CellMarker 2024
Set type: marker genes of a cell type
Resource: http://bio-bigdata.hrbmu.edu.cn/CellMarker/

Genes (9):
- CD7 (CD7 molecule)
- CD96 (CD96 molecule)
- GZMA (granzyme A)
- IL2RG (interleukin 2 receptor subunit gamma)
- IL32 (interleukin 32)
- IL7R (interleukin 7 receptor)
- LCK (LCK proto-oncogene, Src family tyrosine kinase)
- MS4A1 (membrane spanning 4-domains A1)
- PTPRC (protein tyrosine phosphatase receptor type C)

Gene set: Lymphocyte Brain Human
